nucleosome array spacer activity
Aspergillus nidulans FGSC A4, Gene Ontology annotations

A histone octamer slider activity that spaces nucleosomes along chromosomal DNA. This activity is involved in assembling chromatin in uniform nucleosome arrays to regulate transcription by RNA polymerases I, II, and III, as well as DNA replication, recombination and repair.

Identifier: GO:0140750
Synonyms: nucleosome array spacing activity
Parent terms: is a histone octamer slider activity
Aspect: molecular function
Evidence codes: IBA biological aspect of ancestor

Genes annotated directly: enables, IBA (5):
ANIA_02973, ANIA_10043, ANIA_05643, ANIA_02278, ANIA_01024
